Organism: Rattus norvegicus
Source: Rat Genome Database disease ontology annotations
Evidence codes: ISO sequence orthology

Genes annotated directly (1):
- Ahsg (alpha-2-HS-glycoprotein): ISO from CTD; ISO from OMIM; ISO from ClinVar PMID:17451405

Disease: alopecia-mental retardation syndrome 1
An alopecia-mental retardation syndrome that has material basis in homozygous mutation in the AHSG gene on chromosome 3q27.
Identifier: DOID:0080628
Synonyms: AHSG-RELATED CONDITION; alopecia-intellectual disability syndrome 1; AMR Syndrome; APMR1
Parent terms: is a autosomal recessive disease; is a alopecia-mental retardation syndrome
